Organism: Homo sapiens
Source: Enrichr library Rare Diseases GeneRIF Gene Lists
Set type: genes associated with a disease
Resource: https://www.ncbi.nlm.nih.gov/gene/about-generif

Genes (37):
COL1A1 ACSL4 AMMECR1 FGF23 C1S CD151 COL4A4 VEGFA SERPINH1 LAMA5 CFH DBN1 COL4A5 UMOD ACTN4 COL4A1 C1QA MYO1E LMX1B LAMA1 COL7A1 MUC1 COL4A6 MT-TL1 HLA-DRB1
NPHS2 SLC30A9 MAPKBP1 COL4A3 FBLN1 COL3A1 CERT1 CFHR5 MYH9 PKD1 COL4A2 COL1A2

Set: Alport syndrome
